Organism: Homo sapiens
Source: Gene Ontology annotations
Aspect: biological process
Further genes annotated only to more specific terms: 335
Evidence codes: IBA biological aspect of ancestor; IDA direct assay; IEA electronic annotation

Genes annotated directly (7):
- DGKA (diacylglycerol kinase alpha): involved in, IDA (has input 1-O-palmityl-2-acetyl-sn-glycerol) PMID:22627129; IEA
- DGKB (diacylglycerol kinase beta): involved in, IDA (has input 1-O-palmityl-2-acetyl-sn-glycerol) PMID:22627129; IEA
- DGKE (diacylglycerol kinase epsilon): involved in, IBA; IEA
- DGKG (diacylglycerol kinase gamma): involved in, IDA (has input 1-O-palmityl-2-acetyl-sn-glycerol) PMID:22627129; IEA
- DGKQ (diacylglycerol kinase theta): involved in, IDA (has input 1-O-palmityl-2-acetyl-sn-glycerol) PMID:22627129; IBA; IEA
- DGKZ (diacylglycerol kinase zeta): involved in, IDA (has input 1-O-palmityl-2-acetyl-sn-glycerol) PMID:22627129; IEA
- GAL3ST1 (galactose-3-O-sulfotransferase 1): involved in, IDA PMID:8830034

Genes annotated directly: involved in, IEA (8):
DGKD, DGKH, INPP5K, AGK, DGAT1, INPP5J, DGKK, DGKI

GO term: glycerolipid metabolic process
The chemical reactions and pathways involving glycerolipids, any lipid with a glycerol backbone. Diacylglycerol and phosphatidate are key lipid intermediates of glycerolipid biosynthesis.
Identifier: GO:0046486
Synonyms: glycerolipid metabolism
Parent terms: is a lipid metabolic process
Child terms with annotated genes: acylglycerol metabolic process (91); glycerophospholipid metabolic process (290); glycerolipid biosynthetic process (214); glycerolipid catabolic process (69)
